Organism: Homo sapiens
Source: DisGeNET, all sources
Class: Disease or Syndrome

Score below 0.1, mostly text-mined (6):
ICAM1, SELE, VCAM1, ERVW-1, ERVK-6, ERVK-20

Disease: Kyasanur Forest Disease
UMLS: C0022810
